Organism: Mus musculus
Source: miEAA, GO Annotations indirect mature

microRNAs (2):
mmu-miR-129-5p, mmu-miR-541-5p

microRNA set: response to corticosteroid (GO:0031960)
